# BATF2 (basic leucine zipper ATF-like transcription factor 2)

Organism: Homo sapiens
Source: ChEA3 tissue library, osteoblast
Content: genes co-expressed with the factor in samples of this tissue

Co-expressed genes (299):
CSF3 SFRP1 HLA-C CLIC6 HOXC13 SLC27A2 IFI6 DENND2D IL4I1 SNX19P2 HELZ2 TWIST2 FOXF1 LYPD3 OLFM4 LGALS9 OTULINL CNNM1 F10 LY6E PDZK1IP1 ANO4 TCIM TBX3 C1QTNF1
TBX5 AKR1B1 OAF TBX4 C3 CTD-2545G14.7 SALL1 HOXD12 TNFAIP2 SLC39A8 RP11-78F17.3 HLA-H HOXD13 SLC22A4 SOCS1 CHRM2 PSG9 RAB3D PRLR SERINC2 PIM3 HLA-B UNC93B1 LINC02572 TMEM132A
RP1-4G17.5 NAMPTP1 ECEL1P2 CIMAP1B PLEKHA6 SHC3 AGTRAP CDC42EP4 OGFR MEIS1 HPSE2 SERPINH1P1 GLDN CD1D MX2 CD79B CYP19A1 PITX1 ALDH1A1 SCRIB RPL3P2 TDRD10 RP11-1035H13.3 CASP1 AC018738.2
WNT2 SIM1 RP11-44N12.4 CLUHP1 CTD-2230M5.3 DEFB129 KRTAP13-6P MED15P4 NDUFA5P8 RP11-715L17.1 RPL7AP12 TIMM17BP1 TRIM51DP CTD-2576F9.1 CLEC11A SLC25A28 CPSF1 TCF21 ACKR4 STRA6 TNFSF13B IDH2 CYP24A1 FOXF2 XXBAC-BPG246D15.9
MGAT1 COL7A1 TERT KCNJ8 NFKBIA ATXN7L2 STAT5B ADCY3 CPXM2 EIF4BP2 SAA2-SAA4 CEBPB TAP1 LMTK3 CP ACVRL1 MTATP6P13 SAA2 SECTM1 PISD FGF20 SIRPAP1 PGAM2 GPRC5B SLC10A6
IRF2BPL PRIMA1 RARRES2 CH25H CFB MSMP TNFSF14 S1PR3 PIDD1 TRAF7 ZNF519P3 LCN2 KRT38 TRABD2A PCDH8 UNC93B2 C22orf15 PRKG2 TLE1P1 E2F4 TYMP FBLN2 GRTP1 OR10Q1 CLDN11
CFAP126 RP11-461G12.2 ISL1 IRAK3 SOD2 SNCAIP RPL36A-HNRNPH2 FYB1 ADM CTD-2410N18.5 RP11-104C4.4 PLCH1 SLC39A1 TOP3B OR13C2 CLDN7 CH17-478G19.2 CLDN23 GLRXP3 CLMN EDNRB CITED4 MASP1 IFIH1 GPR153
HNRNPA1P69 TLE1 CRABP1 FAM167A EPHB6 PSG10P SOD3 APOD ECE1 SYPL2 ORM1 ATP5F1EP2 RP11-655B23.1 RGS2 POR IRF9 AC114755.3 IFITM1 HSP90AA6P IFITM3 RIPOR3 MAGEC2 CPXM1 ZNF536 ISL2
AKR1B1P2 RP11-887P2.3 TRIP6 KRTAP10-9 BRINP2 GJD3 NYNRIN TOR4A DAB1 POU2AF3 CTA-351J1.1 ARAP3 UNC93B5 STK24P1 LDB1 CH17-385C13.2 AL078584.1 CDC25B JAK3 SAA4 ADH1B ADAM33 PRDM8 FAM162B RTP4
GRK5 HOXC11 HCG4P11 NACA3P DNAJA1P2 AKR1B1P7 TPT1P9 RP11-60C6.5 TNIP2 RGL3 PSG3 RP11-14J7.7 SAA3P UGT1A3 DGAT2 RASL12 PGS1 ARID3A SAMHD1 OSR2 DKK1 TTTY25P UPF1 DHX58 TMEM37
PBX4 TMEM205 RPL39P5 SHOX2 ATP6V0CP3 SULT1C2 RPL26P3 MAB21L1 CTD-2140B24.4 GPX1P2 UNK RSPO4 IGBP1P5 HSD11B1 GRAMD1A ZC3H3 TMCO4 MREG STARD3 OR4D8P SLC25A5P9 SLC16A5 ZNF703 PARP9 C1QTNF4
CPT1C TRABD CHKB-CPT1B PNPLA2 KCNIP3 PSG7 EEF1A1P10 CSPG4P3Y CSPG4P4Y PRSS59P CYP7B1 AC009963.6 AC107983.4 CD82 RP11-702C7.2 TRANK1 MOV10 TRIM14 KCNIP2 SSTR1 EHMT2 ACBD4 GMPR RPSAP53
